Organism: Xenopus tropicalis
Source: Alliance of Genome Resources disease annotations
Evidence codes: IEA electronic annotation

Associated genes (1):
- bcl10 (BCL10, immune signaling adaptor): implicated via orthology, IEA based on BCL10 (Hsa)

Disease: immunodeficiency 37
A combined T cell and B cell immunodeficiency characterized by hypogammaglobulinemia with profoundly reduced memory B cells and memory T cells and increased numbers of circulating naive lymphocytes that has material basis in homozygous or compound heterozygous mutation in the BCL10 gene on chromosome 1p22.3.
Identifier: DOID:0111939
Synonyms: IMD37
Parent terms: is a autosomal recessive disease; is a combined T cell and B cell immunodeficiency
